Relations of Homo sapiens SLC24A1 in MSigDB transcription factor motif sets, through Pathway Commons

SLC24A1 has its expression controlled by CEBPA; LEF1; POU2F1; POU3F1; SREBF1; STAT1; STAT2.